GO term: neurotransmitter receptor transport, postsynaptic endosome to lysosome
Species: Caenorhabditis elegans
Database: Gene Ontology annotations
Description: The directed movement of neurotransmitter receptor from the postsynaptic endosome in tranpsort vesicles to the lysosome for degradation.
Identifier: GO:0098943
Parent terms: is a intracellular protein transport; is a endosome to lysosome transport; is a protein localization to lysosome; is a establishment of protein localization to vacuole; is a neurotransmitter receptor transport
Aspect: biological process
Evidence codes: IBA biological aspect of ancestor

Genes annotated directly (1):
- apd-3 (AP-3 complex subunit delta;AP-3 complex subunit delta domain-containing protein): involved in, IBA
